GOBP_REGULATION_OF_HORMONE_SECRETION
Mus musculus, MSigDB 2026.2.Mm, GO biological process

regulation of hormone secretion

Exact source: GO:0046883

Members (348):
Ppard, Mup5, Ffar3, Blk, Nlgn2, Scg5, Cask, Fgfr1, Trpm4, Jagn1, Gcg, Tacr3, Pfkfb1, Sstr5, Cry2, Gm28040, Sirt4, Mlxipl, Tacr2, Nr0b2, Foxo1, Cyp2j5, Il11, Fgf23, Tcirg1,
Mpc2, Irs1, Pde8b, Ucn, Hcfc1, Mup3, Foxl2, Slc8b1, Sct, Grp, Rasl10b, Brsk2, Stxbp4, Htr1a, Abcc8, Gpr68, Mfn2, Gnaq, Dynll1, Inhba, Mir410, Slc9b2, Vdr, Trpa1, Abcg1,
Rfx6, Casr, Hmga2, Ildr1, Prkn, Rfx3, Tfap2b, Egfr, Kcnb1, Sox11, Ffar4, Acvr2a, Ucp2, Ffar2, Anxa5, Hif1a, Glud1, Jak2, Pex5l, Fam3d, Midn, Gper1, Acsl4, Ffar1, Mir130a,
Pla2g6, Abat, Clcf1, Eipr1, Gpr27, Lrrc8a, Kalrn, Galr1, Glul, Aldoa, Bad, Slc25a22, Pmch, Prkd1, Trh, Cacng4, Drd2, Pask, Pfkm, Fgb, Smad4, Cd38, Gipr, Sybu, Kiss1r,
Kif5b, G6pc2, Zbed6, Srebf1, Pck2, Hmgn3, Mup1, Isl1, Camp, Srrm3, Pde4c, Nucb2, Sirt3, Eny2, Snx4, Pfkfb2, Nkx6-1, Ifng, Cela2a, Mcu, Mup11, Cyp27b1, Glrx, Fgg, Glp1r,
Myt1, Gpr39, Syt7, Neurod1, Anxa1, Tfr2, Ppp3cb, Kdm5b, Crhr2, Edn2, Ren1, Gdf9, Serp1, Abca12, Capn10, Fkbp1b, Selenot, Camk2n1, Myh9, Nrxn1, Ccl5, Lepr, Cacna2d1, Gabbr1, Bglap2,
Tiam1, Efna5, Ghrh, Mup4, Kcnk9, Tmf1, Kcnj6, Epha5, C1qtnf3, Map4k4, Cckbr, Ghrhr, Vamp8, Doc2b, Nmb, Dab2, Tnfsf11, Hnf4a, Nrg1, Cckar, Hmgcr, Il10ra, Pde3b, Ensa, Cpt1a,
Chd7, Ppp3ca, Nnat, Gprc6a, Tcf7l2, Ghsr, Bmp6, Crhr1, Slc2a2, Stxbp5l, Cnr1, Syt9, Nmu, Gja1, Slc30a8, Ucn3, Trpm5, Hadh, Lrp1, Trpm2, Prkce, Adora1, Kcnq1, Rab11fip1, Acvr1c,
Edn1, Ptpn11, Rptor, Il6, Adcy5, Fga, Sirt1, Pomc, Baiap3, Uqcc2, Retn, Pdx1, Adipoq, Cdk16, Nell2, Rest, Hcar2, Birc5, Adra2a, Pim3, Il10, Aimp1, Sytl4, Rac1, Mrgpre,
Slc25a12, Sidt2, Cacna1e, Osbp, Per2, Lif, Pick1, Cyp19a1, Sirt6, Ncoa6, Mtnr1b, Tardbp, Arhgef7, Ptger3, Gal, Hnf1a, Nadk, Cacna1d, Pax8, Gnao1, Spp1, Npy1r, Ucn2, Ptger4, C1qtnf12,
Vsnl1, Clock, Agtr2, Hfe, Nkx3-1, Tac1, Mup2, Tspo, Mtnr1a, Mir200a, Pparg, Sri, Oxct1, Nos1, Hdac1, Piwil4, Myrip, Kcnk16, Chga, Tbc1d1, Gnas, Tgs1, Psmd9, Adcyap1, Rab11fip3,
Lep, Tnf, Foxa2, Nos2, Cacna1c, Kcnj11, Ndufaf2, Npff, Snap25, Nr1h4, Oprm1, Tm7sf3, Alox5, Npvf, Crh, Myb, Rph3al, Pfkl, Aacs, Klf7, Tacr1, Pla2g3, Gnaz, Runx1, Rbp4,
Ccn3, Ptpmt1, Edn3, Agt, Fgfr4, Gnai1, C1qtnf1, Gip, Cry1, Rab8b, Rab11fip5, C2cd2l, Arrb1, Pde1c, Crhbp, Oprk1, Stx4a, Inha, Bmal1, Lrp5, Tunar, Oga, Gpld1, P2ry1, Inhbb,
Cntf, Creb1, Atg7, Nmur1, Ecrg4, Irs2, Osm, Cartpt, Igfbp3, Sox4, Slc16a1, Ghrl, Fto, Il1b, Htr2c, Apln, Itsn1, Gck, Adcy8, Uts2, Madd, Agtr1a, Nr1d1
